PMC3233269__F1
Homo sapiens, Harmonizome dataset PFOCR Pathway Figure Associations 2024

PA can be generated de novo,, by sequential enzyme-catalyzed acylations of glycerol-3-phosphate, or in response to cell signaling pathways () (Pathway Figure Optical Character Recognition, )

Study: PMC3233269
Link: https://pfocr.wikipathways.org/figures/PMC3233269__F1.html
Set type: pathway
Association: protein-pathway associations extracted from figures in published literature
Measurement: association by literature curation

Genes (7):
ACY1, LPA, LPP, MTOR, PC, PLD1, PTEN
